# maintenance of protein location in mitochondrion

Organism: Bos taurus
Source: Gene Ontology annotations
Aspect: biological process
Evidence codes: IEA electronic annotation

Any process in which a protein is maintained in a specific location in a mitochondrion, and is prevented from moving elsewhere.

Genes annotated directly (2):
- HK2 (hexokinase 2): involved in, IEA
- AKT1 (AKT serine/threonine kinase 1): involved in, IEA

Identifier: GO:0072656
Parent terms: is a maintenance of protein localization in organelle; part of protein localization to mitochondrion
